SETD4
Homo sapiens, miEAA, miRTarBase mature

microRNAs (3):
- hsa-let-7a-3p
- hsa-miR-192-5p
- hsa-miR-346
